Organism: Schizosaccharomyces pombe
Source: PomBase single-locus phenotype annotations

Genes whose perturbation gives this phenotype (1):
- cdc2 (cyclin-dependent protein kinase Cdk1/Cdc2): cdc2-M26 (amino_acid_mutation, Not assayed or wild type, Western blot assay) PMID:10921878

Further genes annotated to more specific terms (3):
rad17, mre11, ctp1

Phenotype: decreased protein phosphorylation during mitotic G2 phase
A cellular process phenotype observed in the vegetative growth phase of the life cycle in which the phosphorylation of one or more specific proteins, or of specific protein sites, occurs to a lower extent than normal during G2 phase of the mitotic cell cycle.
Identifier: FYPO:0004111
Synonyms: decreased protein phosphorylation during mitotic G2 phase during vegetative growth; decreased protein phosphorylation during mitotic G2-phase; decreased protein/peptide phosphorylation during mitotic G2 phase; reduced protein phosphorylation during mitotic G2 phase
Parent terms: is a decreased protein phosphorylation during vegetative growth
Child terms with annotated genes: decreased protein phosphorylation during mitotic G2 phase during cellular response to ionizing radiation (3)
